Organism: Homo sapiens
Source: Harmonizome dataset CTD Gene-Chemical Interactions
Set type: chemical
Association: gene-chemical associations by manual literature curation
Measurement: association by literature curation

Genes (7):
- COMT (catechol-O-methyltransferase)
- SLC22A8 (solute carrier family 22 member 8)
- OPRM1 (opioid receptor mu 1)
- MAOB (monoamine oxidase B)
- NOS1 (nitric oxide synthase 1)
- NR3C1 (nuclear receptor subfamily 3 group C member 1)
- SCT (secretin)

Gene list: Homovanillic Acid
A monocarboxylic acid that is the 3-O-methyl ether of (3,4-dihydroxyphenyl)acetic acid. It is a catecholamine metabolite. (Chemical Entities of Biological Interest Ontology, CHEBI_545959)
Link: http://ctdbase.org/detail.go?type=chem&acc=D006719
